protein lysine deacetylase activity
Mus musculus, Gene Ontology annotations

Catalysis of the reaction: Removal of an acetyl group from a lysine residue in a protein.

Identifier: GO:0033558
Synonyms: protein deacetylase activity
Parent terms: is a deacetylase activity; is a catalytic activity, acting on a protein
Child terms with annotated genes: histone deacetylase activity (23); tubulin deacetylase activity (2)
Aspect: molecular function
Evidence codes: IDA direct assay; IEA electronic annotation; IMP mutant phenotype; ISO sequence orthology; ISS sequence or structural similarity

Genes annotated directly (14):
- Hdac6 (histone deacetylase 6): enables, IMP (has input Mapt; part of positive regulation of protein oligomerization) PMID:23962722; IMP (has input Msh2) PMID:24882211; IMP PMID:26746851; IDA (has input Prdm16) PMID:35075301; 2 more
- Sirt2 (sirtuin 2): enables, IMP PMID:17521387; IDA PMID:17681146; IMP PMID:19037106; IMP PMID:23908241; 2 more
- Hdac1 (histone deacetylase 1): enables, ISS; IEA; ISO
- Hdac4 (histone deacetylase 4): enables, IDA (has input Csrp3) PMID:18250163; ISO
- Hdac2 (histone deacetylase 2): enables, IDA (part of negative regulation of gene expression, epigenetic) PMID:18754010; ISS; IEA; ISO
- Hdac3 (histone deacetylase 3): enables, IDA (has input Ep300) PMID:17158926; IDA (has input Kat2b) PMID:17158926; IDA (has input Mef2d) PMID:17158926; IDA (has input Tbx5) PMID:24565863; 4 more
- Hdac8 (histone deacetylase 8): enables, ISS; IEA; ISO
- Hdac9 (histone deacetylase 9): enables, ISO
- Sirt6 (sirtuin 6): enables, ISO; IEA
- Hdac7 (histone deacetylase 7): enables, ISS; IEA; ISO
- Hdac10 (histone deacetylase 10): enables, ISS; ISO
- Sirt1 (sirtuin 1): enables, IMP PMID:17521387; IDA PMID:19578370; IMP PMID:20167603; IDA (part of biological regulation; occurs in cytosol; directly positively regulates acetyl-CoA synthetase activity) PMID:21701047; 5 more
- Sirt3 (sirtuin 3): enables, IDA (directly positively regulates succinate dehydrogenase (quinone) activity) PMID:21858060
- Hdac5 (histone deacetylase 5): enables, ISO

Shown not to apply (1):
- Hdac10 : enables, ISS

Further genes annotated to more specific terms (9):
- Atxn3 (ataxin 3)
- Hdac11 (histone deacetylase 11)
- Mier1 (MEIR1 treanscription regulator)
- Mier2 (MIER family member 2)
- Mta2 (metastasis-associated gene family, member 2)
- Sirt4 (sirtuin 4)
- Sirt5 (sirtuin 5)
- Sirt7 (sirtuin 7)
- Suds3 (suppressor of defective silencing 3 homolog (S. cerevisiae))
